Organism: Homo sapiens
Source: Harmonizome dataset Pathway Commons Protein-Protein Interactions
Set type: interacting protein
Association: protein-protein associations from low-throughput or high-throughput protein-protein interaction data
Measurement: association by data aggregation

Genes (19):
TBC1D2, CDKN2AIP, TBC1D4, CLP1, HEXIM1, UBC, PCF11, TRIP10, RANBP10, SSB, USP8, TSEN34, POLD3, NRF1, POLD1, TSEN15, TSEN54, POLR2A, PRPF39

Gene set: TSEN2
TSEN2 tRNA splicing endonuclease subunit. This gene encodes one of the subunits of the tRNA splicing endonuclease. This endonuclease catalyzes the first step in RNA splicing which is the removal of introns. Mutations in this gene have been associated with pontocerebellar hypoplasia type 2. A pseudogene has been identified on chromosome 4. Multiple transcript variants encoding different isoforms have been found for this gene.[provided by RefSeq, Feb 2009] (NCBI Entrez Gene Database, 80746)
Link: http://www.ncbi.nlm.nih.gov/gene/80746
